Organism: Danio rerio
Source: Alliance of Genome Resources disease annotations
Evidence codes: IEA electronic annotation

Associated genes (1):
- aicda (activation induced cytidine deaminase): implicated via orthology, IEA based on AICDA (Hsa), Aicda (Mmu)

Disease: immunodeficiency with hyper-IgM type 2
A hyper IgM syndrome that is characterized by normal or elevated serum IgM levels with absence of IgG, IgA, and IgE, resulting in a profound susceptibility to bacterial infections that has material basis in homozygous or compound heterozygous mutation in the AICDA gene on chromosome 12p13.
Identifier: DOID:0060758
Synonyms: activation-induced cytidine deaminase deficiency; AID deficiency; HIGM2; HIGM2 syndrome; hyper IgM immunodeficiency syndrome type 2; hyper IgM syndrome 2
Parent terms: is a autosomal recessive disease; is a hyper IgM syndrome; is a Hypergammaglobulinemia
